# seminal vesicle epithelium degeneration

Organism: Mus musculus
Source: Mouse Genome Informatics, Mammalian Phenotype annotations of single-gene genotypes

a retrogressive impairment of function or destruction of the pseudostratified columnar epithelium that lines the seminal vesicles

Genes whose perturbation gives this phenotype (2):
- Bhlha15 (basic helix-loop-helix family, member a15): Bhlha15<tm1Skz>/Bhlha15<tm1Skz> PMID:17901072
- Upk1a (uroplakin 1A): Upk1a<em2Mgef>/Upk1a<em2Mgef> PMID:36042152

Identifier: MP:0013900
Synonyms: seminal gland epithelium degeneration
Parent terms: is a abnormal seminal vesicle epithelium morphology
